# ZNF844 (zinc finger protein 844)

Organism: Homo sapiens
Source: ChEA3 tissue library, urinary
Content: genes co-expressed with the factor in samples of this tissue

Co-expressed genes (300):
ZNF793, CNKSR3, DNAL1, ZBTB8B, C5AR2, FAM221A, RPS6KA5, AP4S1, MPV17L, PAAF1, GTF2IRD2, WDR31, FAM227A, XPNPEP3, C2orf81, CSF2RA, TAF8, MTO1, ZNF506, DNAAF1, ZNF674, SCAI, NEK5, SPN, CTD-2521M24.4,
USP8, LRRD1, RP11-286N22.8, GPR82, IL12RB1, SLC25A16, ZNF556, SSTR2, OPRD1, GOSR1, PXMP4, ZNF347, HINFP, OR7D2, ZNF891, ZNF383, CIBAR1P2, RNF115, ADGRD2, ZBTB8A, PCDHA9, GFOD2, METTL21A, USHBP1, TLCD2,
HEMK1, SAG, FRRS1L, RBM22P2, MORN3, LRTOMT, TCF23, ZNF835, ZNF677, ZNF431, ZNF397, ZNF26, BCAS4, EFCAB11, CTRC, TMEM266, ZBTB25, ZNF557, ZNF70, CEACAM8, RP11-270M14.1, SVOP, HAMP, CRX, ZNF843,
TSLIG3C, NLRP12, DRC8, CHST12, AGO3, SLC26A8, RSPH3, AC016712.1, BEND2, ASB18, ZNF568, PCBD2, MOGAT3, OR51E2, AGBL2, TMEM239, CD300LG, SCAND2P, CA6, PCSK7, GABPB2, ZNF382, AACS, WBP2NL, ORC4,
MS4A10, ZNF713, CA5A, RASGRP3, RAD51D, SPP2, TMEM68, TMEM192, DZANK1, DRAXIN, PLEKHD1, CEP43, SLC25A45, KLHL33, SLC19A4P, IZUMO2, C1orf167, DAND5, ZNF726, CFAP107, ZNF329, ZNF765, ZNF490, MPLKIP, ZNF665,
PRSS40A, AC105339.1, PCDHGA6, AC111200.2, LRRC57, ETFBKMT, TMEM67, CASP16P, ZNF829, HNRNPA1P54, KIR3DX1, ARL11, RP4-701O16.5, RP11-586D19.1, ZNF774, SLC60A2, TSPAN31, PRAM1, P2RX5-TAX1BP3, COX18, MTND4P30, DNAAF6, NICN1, LRCH3, ZNF268,
TRAPPC2, AL354828.1, RP11-1016B18.1, PTGES3L, GFI1B, DNAJC5B, FCAR, RP11-483G21.3, RP11-77H9.1, MRPS17P1, MRNIP, FBXO48, ZNF766, RP11-307A17.2, MTND2P12, RILPL2, ZNF445, TMEM116, TERB1, RP11-111M22.2, STKLD1, THAP6, BRDT, INPP5B, SBF2,
SLC13A5, CTD-3105H18.14, LRIG2, GRM6, SLC35E3, CTB-134H23.3, RP3-499B10.3, VPS53, BNIP3P28, RPS6P20, TCEANC2, PRR27, CFAP97D1, RP11-339B9.1, C3orf62, MPIG6B, RILPL1, ZNF99, ATP1B4, CYP1A2, SLC35A3, MAPKAPK5, ZNF396, PMCHL1, LY9,
LINC03042, DHODH, ZDHHC24, TMEM236, GTF2IP11, RP11-809N15.3, KCNA7, IARS2P1, ELMOD3, SLC24A4, RP11-570L14.1, A1BG, MTND1P10, ZNF8, ZNF264, SAR1B, SLC27A5, SV2C, FAM177A1, CNR2, ZC3H12D, TCEANC, LYRM7, TRIM72, ZNF470,
HMGB1P8, NPFFR1, ZNF814, YIPF4, FBXL20, CBFA2T2, ZKSCAN3, SLC36A3, YWHAQP5, CCDC27, RP1-34L19.1, RFTN2, CTCFL, TBC1D27P, AKR1D1, MYCBPAP, ZFP14, LRRC36, ZNF549, TTC16, TAS2R4, TRMT10B, TRPC5, CTD-2245F17.3, SH2D3A,
HOATZ, CTD-3006G17.2, FCRL2, P2RX4, TRIM73, CDHR4, AP006285.1, AP006285.2, BLOC1S6, RP11-266L9.1, ZNF788P, RP11-58E21.1, FLJ42102, NANOGP1, ABHD18, PRR23C, DMAC2L, L2HGDH, NKAP, TFDP2, AL360294.1, EIF3EP2, WDR93, PIGL, SPATA31C1,
SPRYD4, CHST6, PSPN, RP11-229P13.2, ZNF483, OTUD6A, ZNF273, CYP2B7P, ST3GAL2, DAPK2, ZNF20, C12orf76, TSSC2, RSPH10B2, ZNF429, AL354828.2, FBXO27, IHO1, TRUB2, SLC4A8, PABIR3, UQCRHL, N4BP2L2, ZNF716, FLT3LG
